Organism: Macaca mulatta
Source: Gene Ontology annotations
Aspect: biological process
Evidence codes: IEA electronic annotation

Genes annotated directly: involved in, IEA (6):
- CHST2 (carbohydrate sulfotransferase 2)
- EXTL2 (exostosin like glycosyltransferase 2)
- CHST6 (carbohydrate sulfotransferase 6)
- OGA (O-GlcNAcase)
- CHST7 (carbohydrate sulfotransferase 7)
- CHST4 (carbohydrate sulfotransferase 4)

Further genes annotated to more specific terms (4):
NAGK AMDHD2 GNPDA1 GNPDA2

GO term: N-acetylglucosamine metabolic process
The chemical reactions and pathways involving N-acetylglucosamine. The D isomer is a common structural unit of glycoproteins in plants, bacteria and animals; it is often the terminal sugar of an oligosaccharide group of a glycoprotein.
Identifier: GO:0006044
Synonyms: N-acetylglucosamine metabolism
Parent terms: is a amino sugar metabolic process
Child terms with annotated genes: N-acetylglucosamine catabolic process (4)
